# Dnmt3a (DNA methyltransferase 3A)

Organism: Mus musculus
Source: TransmiR v3, literature

Repressed microRNAs (1):
- mmu-mir-34b: vascular smooth muscle cells, ChIP; PMID 31129659
